STE11
Saccharomyces cerevisiae, YeastEnrichr library PPI Hubs BioGRID 2018

Set type: interaction partners of the named gene

Genes (58):
- AHK1 (Ahk1p)
- AIM10 (putative proline--tRNA ligase AIM10)
- ANB1 (translation elongation factor eIF-5A)
- BEM1 (phosphatidylinositol-3-phosphate-binding protein BEM1)
- BEM4 (Bem4p)
- BLI1 (Bli1p)
- BUD6 (formin-mediated actin nucleation enhancer)
- CCR4 (CCR4-NOT core exoribonuclease subunit CCR4)
- CDC37 (Hsp90 co-chaperone CDC37)
- CKA1 (casein kinase 2 catalytic subunit CKA1)
- CLA4 (serine/threonine protein kinase CLA4)
- CMK2 (calmodulin-dependent protein kinase CMK2)
- CRM1 (exportin CRM1)
- DHH1 (DExD/H-box ATP-dependent RNA helicase DHH1)
- DSE1 (Dse1p)
- EBS1 (Ebs1p)
- FUS3 (mitogen-activated serine/threonine-protein kinase FUS3)
- GDI1 (Gdi1p)
- GRX4 (monothiol glutaredoxin GRX4)
- HGH1 (Hgh1p)
- HOG1 (mitogen-activated protein kinase HOG1)
- HSC82 (Hsp90 family chaperone HSC82)
- HSP82 (Hsp90 family chaperone HSP82)
- IFH1 (Ifh1p)
- KSS1 (mitogen-activated serine/threonine-protein kinase KSS1)
- LSM1 (Lsm1p)
- map2k1
- MKK1 (mitogen-activated protein kinase kinase MKK1)
- MMS22 (Mms22p)
- MSB2 (Msb2p)
- NAB2 (mRNA-binding protein NAB2)
- NST1 (Nst1p)
- PAB1 (polyadenylate-binding protein)
- PBP4 (Pbp4p)
- PBS2 (mitogen-activated protein kinase kinase PBS2)
- PHO4 (phosphate-sensing transcription factor PHO4)
- PTK2 (protein kinase PTK2)
- RDS2 (gluconeogenesis transcription factor RDS2)
- RIM11 (serine/threonine protein kinase RIM11)
- RPC19 (DNA-directed RNA polymerase core subunit RPC19)
- SHO1 (osmosensor SHO1)
- SPA2 (Spa2p)
- SPH1 (Sph1p)
- SSA3 (Hsp70 family ATPase SSA3)
- SSB2 (Hsp70 family ATPase SSB2)
- SSC1 (Hsp70 family ATPase SSC1)
- STE11 (mitogen-activated protein kinase kinase kinase STE11)
- STE20 (mitogen-activated protein kinase kinase kinase kinase STE20)
- STE5 (Ste5p)
- STE50 (Ste50p)
- STE7 (mitogen-activated protein kinase kinase STE7)
- TIF2 (translation initiation factor eIF4A)
- TIF4631 (translation initiation factor eIF4G)
- URE2 (glutathione peroxidase)
- VAM6 (Vam6p)
- VPS21 (Rab family GTPase VPS21)
- YDJ1 (type I HSP40 co-chaperone YDJ1)
- YIG1 (Yig1p)
